# positive regulation of fibronectin-dependent thymocyte migration

Organism: Mus musculus
Source: Gene Ontology annotations
Aspect: biological process
Evidence codes: IMP mutant phenotype

Any process that activates or increases the frequency, rate or extent of fibronectin-dependent thymocyte migration.

Genes annotated directly (1):
- Adam8 (a disintegrin and metallopeptidase domain 8): involved in, IMP PMID:20856819

Identifier: GO:2000415
Synonyms: positive regulation of fibronectin-dependent thymic lymphocyte migration
Parent terms: is a positive regulation of thymocyte migration; is a regulation of fibronectin-dependent thymocyte migration
Regulates: positively regulates fibronectin-dependent thymocyte migration
